# GO0016579 protein deubiquitination

Organism: Mus musculus
Source: miEAA, miRWalk GO mature

microRNAs (22):
- mmu-miR-375-3p
- mmu-miR-30e-5p
- mmu-miR-362-5p
- mmu-miR-136-5p
- mmu-miR-181a-5p
- mmu-let-7b-5p
- mmu-miR-15a-5p
- mmu-miR-19b-3p
- mmu-miR-190a-5p
- mmu-miR-758-3p
- mmu-miR-297a-5p
- mmu-miR-26a-5p
- mmu-miR-9-5p
- mmu-miR-425-5p
- mmu-miR-541-5p
- mmu-miR-301b-3p
- mmu-miR-324-3p
- mmu-miR-7b-5p
- mmu-miR-149-5p
- mmu-miR-124-3p
- mmu-miR-223-3p
- mmu-miR-34b-5p
